PRPF4 (Homo sapiens): relations recorded in MSigDB transcription factor motif sets

PRPF4 has its expression controlled by E4F1; ELK1; FOXN1.